mmu-miR-615-5p
Mus musculus, Enrichr library TargetScan microRNA 2017

Set type: predicted targets of a microRNA
Resource: http://www.targetscan.org/

Genes (1746):
Tanc2, Tril, Mrgprf, Tspoap1, Atp1b4, SERPINA1, Nacc2, Tnfsf15, Syde1, Ina, Stpg2, Asb7, Susd4, Zfand3, Kcnip3, Septin5, Echdc1, Cables1, Atpaf1, Nol3, Arc, Adra2b, Rnf222, Lcor, Lbp, Krt9,
Palm, Syt2, Zhx2, Atp6v0d1, Rab30, Fsd1l, Ube3a, Ephb3, Ptk2, Rbak, Mob3a, Arhgef12, Mfap3l, Trim9, Tmem268, Trappc6a, Paqr3, Efnb2, Zc3h12d, Penk, Tk2, Ucn2, Rnf24, Tmem127, Cadm4,
Bmp1, Tmem184a, Mxd4, Phf8, Peds1, Mtus2, Dsg3, Pygo2, Pja2, Shc4, Sin3b, Traf3, Ggt7, Riok3, Spata3, Pcdhga12, Kif1b, Coro2b, Mrpl11, Slc4a4, Trhde, Ermap, Arrb1, Atn1, Smtnl2,
Lelp1, Tspyl1, Ralbp1, Galnt10, Ngfr, Smug1, Lpp, Clic4, Shisa9, Mtmr10, Pimreg, Entrep2, Kalrn, Kdm6b, Nr4a1, Celsr1, Smc1a, Fcho2, Lce3e, Atg16l1, Rrn3, Zdhhc22, Nrarp, Ptch1, Stk4,
ZNF362, Katnal1, Prune1, Prkaa2, Iqck, Fgf23, Anxa2, Atg4b, Ubxn10, Rims3, Ppp2r1b, Galnt15, Draxin, Dnajc6, Dock2, Foxm1, Ggps1, Marchf3, Fgfr3, Slc27a1, Plxna2, C3ORF18, Rbm20, Unc5a, Ank1,
Kremen1, Txlng, Sorbs3, Rybp, Slc25a42, Setd5, Mllt1, Hdac11, Pdcd1lg2, Atp4b, Tub, Fastkd2, Paqr8, Mink1, Spi1, Atxn7l1, Synrg, Plekhb2, Minar1, Fmo2, Ttbk1, C17ORF100, Cd81, Cdc42se2, Adamts16,
Cyfip2, Slc24a3, Osbpl7, Sox13, Dpy19l3, Drd2, Pcgf2, Polr2a, Dact2, Klf16, Nudcd3, Tnks, Tom1l2, Chd3, Angptl4, Vsir, Cdr2l, Kazn, Ralgps1, Antxr1, Cyp19a1, Dido1, Igdcc3, Arhgap32, Atoh8,
Gpr137c, Zxdc, Snrnp48, Efna3, Nanos1, Vps52, Arid1a, Gm39501, Rab4b, Zfp697, Hoxc6, Wnt8b, Aldh1a3, Samd14, Rcn3, C17ORF107, Apba1, Myrf, Fktn, Sema6a, Mybph, Igf2, Entpd1, Uprt, Ntsr1,
Csrp1, Ctxn1, Phf19, Wnt7b, Arl16, Ikzf2, Ogg1, Klf7, Ptk2b, Scd1, Dvl3, Wwp2, Hoxc11, Fads6, Hk2, Il17rd, Sema6b, Amotl2, Kmt2a, Ptprt, Brms1l, Per3, Cnn2, Rbm38, Fam78a,
Sdk1, Clec4g, Phc2, Rpusd3, Atrn, Slc46a1, C7ORF73, Col11a2, Nod2, Atp2b2, Boll, Larp1, Prr3, Ddx21, Hif3a, Phf21a, Map3k9, Agrn, Msra, Grik3, R3hdm1, Scly, Wnk1, Fgr, Stard3,
Arsa, Eif2d, Lef1, Slc41a1, Tmem120a, Pou2f2, APOBEC3H, Tmem215, Nedd4l, Defb36, Cuzd1, Impact, Elfn1, Creb3l2, Gas2l1, Nfrkb, Yod1, Ehmt2, Ky, Cdon, Midn, Tbc1d20, C1qtnf1, Nalf2, Sh3bp2,
Abl2, Kcnj2, Ubtf, Arhgef3, Praf2, Fscn1, Irak3, Bsdc1, Rnf145, Slc35c1, Rfx1, Iqgap1, Nploc4, Cenpm, Tnrc18, Ncam1, St8sia3, Cd96, Neil2, Rps6ka1, Gria2, Timp3, Plagl2, Col4a4, Gnao1,
Kcnj12, Cnot6l, Ago2, Rtl6, Dmbx1, Epn3, Hspb8, Arhgef17, Slc16a6, Arhgap35, Smoc1, Tmem229b, Il16, Prdm16, Ppdpf, C9ORF47, Spry2, Churc1, Fads2, Plp2, Atg4d, Rtl5, Vav3, Irag2, Mvb12b,
Paxx, Arhgef33, Cd164l2, Itk, Pcdhgc3, Creld1, Rab15, Cmtm4, Cd80, Gab2, Dnmbp, Cldn19, Adcy9, Serac1, Zbtb7a, Man2a2, Gfod2, Ecel1, Rnf125, Ubqln4, Atp6v0a1, Tgfbr3, Trp73, Elavl3, Pik3cd,
Stc1, Mtg1, ZNF398, C3ORF70, Cnih2, Ece1, Ak1, Gja3, Aebp1, Csdc2, Tnfsf4, Fut2b, Pkn3, Islr2, Ark2c, Creb5, Rap2b, Zdhhc15, Sphk1, Wdr36, Eif2ak1, Trappc3, Col18a1, Lamtor4, Cog5,
Nkx3-2, FUT5, Kansl3, Tgif2, Bmf, Xpo4, Dagla, Rab37, Mlf2, Spata2l, Brd2, Klc2, Hexim2, Wtip, Pcdhga11, Fam168a, Chrnb2, Hic2, Thsd4, C16ORF52, Asb2, Zfp276, Apln, Tmx2, Tbx2,
Fam110b, Kcnb1, Ly6g5c, Rab26, Prcc, Atcay, Hspb6, Zdhhc8, Adarb1, Nat8l, Als2cl, Alppl2, Fbxw5, Pcdhgb5, Slc34a2, Ms4a14, Tmem266, Kdm5c, Pcdhga4, Cnksr3, Gtf3c1, Ttc7, Mgrn1, Eef1a2, Pdxk,
Angptl2, Vwa3b, Cpb1, Igdcc4, Insc, Kcnh8, Cbx7, Ifnlr1, Coro7, Ralgapa2, Wnt4, Sfxn5, Tspan9, Syvn1, Extl3, Kncn, Helz2, Mfap5, Btbd3, Efnb1, Celf5, Snx22, Epha4, Zbtb7b, Raph1,
Sqstm1, Adam9, Hapln4, Bex2, Adcy5, Gga1, Grsf1, Jcad, Pax7, Map4, Myo6, Pgbd5, Iqce, Cd300lg, Ptger3, Dlg4, Ret, Atp1b3, Padi3, Tyro3, Xirp1, Ets1, Susd3, Dgcr2, St8sia1,
Slc18a1, Slc38a1, Cdk18, Kcnq5, Sec22c, Zkscan1, Suds3, Tpm3, Fev, Irf4, Ccdc142, KIAA1755, Hipk1, Rap2a, Gpc1, Nmur1, Dcstamp, Ppfia4, Rxrb, Sertad3, Utp15, Gnb3, Nde1, Bri3, Lrrc51,
Rtkn2, Slc25a15, Pwwp2b, Syn2, Foxo3, Pak6, Gpr132, Rgl3, Pygm, Nme6, Il10rb, Bltp3a, Glis2, Aqp6, Mlana, Smad2, Adcy6, Tmc8, Tmsb10, Kcnk5, Adamts17, Tmem97, Bap1, Atp6v1g2, ZNF469,
Lingo1, Mcf2l, Preb, 6430548M08Rik, Epb41l4b, Kctd12, Krt82, Tnip1, Ppara, Mkln1, Necap2, Lsm10, SH2D3A, Tmem18, Slc7a2, Slc7a3, Inpp5f, Tmem200b, Sgsm3, Rph3a, Spock1, Tm9sf4, Nfic, Ncln, LINC01565, Brat1,
Slc35b4, Gpc4, Mcrs1, Mapk15, Stra6, Lfng, Ift54, Pax5, Tgm2, Plxdc1, Catsper2, Cit, Gps1, Tef, Tiparp, Prph, Lif, Rac2, Pla2g6, Sec14l2, Setbp1, Rhov, Adam12, Cops7a, Brd3,
Vrtn, Ptar1, Slc38a7, Zic5, Rhobtb2, Faim2, Eif1ax, Ncaph2, Nav2, Arl8b, Ptpn9, Esrp2, C1ORF21, Ttc4, Smyd3, Ppp5c, Szrd1, Snai1, Slc38a12, Sema7a, Slc35f6, Stard13, Bahcc1, Cers3, Icam1,
Fermt3, Thra, Adm2, Coro6, Cdkn1a, Iffo2, Gys1, Pfkfb3, Spock2, Rbbp9, Mad2l1, C10ORF105, Mrtfb, Bod1, Rbbp4, Cplx2, Zfp365, Pigq, Klf1, Gpr3, Tnni1, Plin1, Tecpr1, Cx3cl1, Srek1ip1,
Rmp64, ZNF395, Lztr1, Ccnq, SNHG28, PYDC1, Mob4, Bcl2l13, Hira, Gdap1l1, Nbas, Acvr2a, Rimbp2, Slc25a44, Fntb, Slc45a2, Dicer1, Btn2a2, Slc25a22, Fam167a, Pnkd, Xpo6, G6pc3, Cxcr2, C10ORF82,
Col9a1, Mapre2, Hoxc13, Tbx19, Trarg1, Cela3b, Shisa4, Npepl1, Bcap29, Dnajb14, Cpsf7, Src, Shmt2, Wdr48, Rap1gap2, Ace, Mrc2, C10ORF71, Vac14, Slc25a23, Tmem63a, Fam76a, Tspyl4, Tppp, C22ORF46,
C10ORF91, Ppargc1b, Clec1a, Ctdspl, Efnb3, FUT6, Zfp36l1, Atosa, Gpr180, Fshb, Sv2a, Ip6k1, Thrb, Spsb1, Sass6, Mapk4, Tnfrsf1b, SLC2A4RG, Ube2l3, Ndufaf3, Pgap2, Alpk3, Mavs, Pomt2, Dapk1,
Hmg20b, Tnrc6b, Cnga2, Mecp2, Ganab, Clstn1, Rab40c, Gpr62, Dusp23, Myef2, Tfdp2, G6pdx, Pcdhgb7, Kdm4c, Wdr35, Fzd1, Ppp1r13l, Serp1, Dnah8, Fgf1, Ctsa, Zc3h12a, Commd9, Rgma, Armc5,
Stxbp4, Cmya5, Dpp9, Rftn2, Krt1, Sema4f, Pcdhga1, Il17ra, Helz, Wnt2b, Psen1, BTN3A2, Mdh1b, Bhlhe40, Tnfaip1, Jph4, Msn, Pum1, Med29, Rnd2, Rab9b, Gpatch2l, Vamp2, Atp5mc3, Gstm4,
Ccdc174, Plod3, Klhl17, Wnk2, Dusp4, Jrk, Mcoln1, Adgre5, Dennd2a, Acss1, Irs2, Gcc2, Rogdi, Mro, Tnfrsf8, Map1lc3b, Epb41, Recql5, Dcaf7, Exoc6, Slamf7, CCL13, Kcnc1, Evi5l, Trpc5,
Epha10, Swap70, Dctd, Map3k13, Txlna, Timm10, Il13ra1, Rab22a, Frem2, Tbx21, Ppp1r9b, Acsm1, Ube2d1, Ppm1a, Ctnnbip1, Abi3, Vamp4, Txnip, Lrrc20, Spib, Galnt6, Msi1, Sri, Myo1h, Nadsyn1,
Pigu, Clcn6, Fmod, Klhdc8b, Ca14, Galnt16, Tspan11, Slc6a9, Kctd10, F11r, Dlx3, Medag, Krt2, Elovl6, Erp29, Ddb2, Haghl, Insm1, Ptprm, Mafk, Nxph4, Myo1c, Ppef1, Slc17a9, Lrrc55,
C16ORF58, Trp53inp1, Micu1, Il24, Bahd1, B3gat1, FXYD6-FXYD2, Chd5, Septin6, Kirrel3, Piezo2, Slc46a3, Kcnq4, Heg1, Cntnap2, Syngap1, Agap1, Hs1bp3, Slc22a3, Gns, Asic4, Scn2b, Nhlh2, Myocd, Rer1,
Ppp4r3b, Gcsam, Unk, Tab2, Lrp4, Rtn4rl1, Syt3, Smg5, Ache, Ccdc120, Cabp1, Frzb, Pnpla3, Prom2, Pdk2, Faap100, Dnajc11, Fnbp1, Kdm3b, Barx1, Mast3, Shank3, Selenom, Cdan1, Celf1,
Fkbp8, Map6, Rbms2, Pcdhga3, Mtf1, Atp9a, Zfp507, Lrp3, Zfhx2, Lamb3, Phlda3, Rassf2, Abca3, Rgs9bp, Prrc2b, Tubb4a, Pbx1, Traf6, Chst15, Dock4, Capn6, Shisa7, C8ORF4, Dgki, Slc22a23,
Rnf44, Htt, Tbx5, Syp, Neurog1, Kcnn1, Dctn4, Ubox5, Osbpl5, Rhbdd1, Erich3, Slc4a3, Gpd1, Wscd1, Ptprn2, Dtna, Opa3, Slc6a2, Cxcr5, Dele1, Plekhg7-ps1, Reep2, Gpatch4, Aprt, Arhgef18,
Ankrd44, Sbno1, Cux1, Fzd8, Ttc33, Slc12a8, Zcchc14, Pla2g2f, Isl2, Asxl1, Bcr, C14ORF180, Sec16b, Ski, Hr, Pla2g4d, Naa40, Vps9d1, Rab11fip2, Foxn4, Aldh1l1, Asb10, Pom121, Sobp, Flt3,
Plcg1, Rnpepl1, Sf1, P2rx2, Pbx3, Sp7, Ovol1, Araf, Tmem132a, Pcdhgb6, Prkar1b, Klf13, Esrra, Pcdhgb1, Atp8b2, Foxp3, Marchf9, Ubac2, Htr7, Tmem143, Fyb1, G0s2, Setd7, Cpne5, Nags,
Wiz, Esr1, Kcnk10, Pik3r2, Pef1, Slit3, Vegfa, Vash1, Eeig1, Ak8, BTN2A1, Ccsap, Inava, Ensa, Kctd18, Rab43, Aph1a, Fmnl1, Pold3, Pkp1, Ndor1, C6ORF106, 2900026A02Rik, Clec16a, Entpd6,
Nhsl1, Hoxb9, Sema4c, Mroh6, Wsb2, Col26a1, Apod, Taldo1, Pdxp, Hk1, Bcl7a, Serpina11, Krt5, Sdk2, Spry4, Akap13, Unc13a, Arid5b, C5ORF24, Casz1, Igsf11, Tfcp2, Eln, Katnip, HHLA2,
Pfkfb4, Syngr1, Slc52a3, Rnf182, Asphd2, CXORF38, Adam22, Nuak2, Mnt, Phf2, Pacsin1, Ppil2, Polr2d, Gipr, Cttn, ISY1-RAB43, Ppp1r14c, Zscan22, Clip3, Jup, Lyzl6, Crtap, Tbc1d22b, Pcdhga2, Zfp740,
Crnkl1, Syt5, Aoc1, Barhl1, Scrt2, Ppp2r1a, Kif21b, Cyp1b1, Atrx, C1qb, Camk1, Ptdss1, Hgsnat, Azin1, Git2, Ptpn3, Fbxl16, Atp6v1c1, Slc22a15, Ube2g2, Map3k3, Bysl, Samd12, Magix, Tbc1d8b,
Krt85, Ldlr, Cdk6, Pacs2, Mtg2, Relb, Xylt2, Gatad2b, Slamf1, Setdb1, Ebf4, Mef2c, Dcaf17, Crhr2, Ly86, Camkk1, Hoxa11, Fgf12, C1qtnf7, Syt7, Spire1, Stk32b, Dexi, Dcun1d4, Kcnk3,
Gipc3, Chrd, Spmip8, Hip1, Ap3d1, Sash1, Exoc3l4, Cacul1, Tac2, Gas7, Klf11, Smap1, Map10, Extl1, Nherf2, Il20rb, Marf1, Pknox2, Mpped2, Lzic, Gata2, Cibar2, Krt6a, Espnl, Nhlh1,
Mbnl3, Lmx1b, Tmem248, Zfp523, Pcdhgc5, Rasl10b, Bcl11b, Kat2a, Cnnm2, Abcd1, Copz2, Rnls, Trim67, Grik5, Golgb1, Sprr2e, Lmo4, Fhip2b, Cemip, Pgm2l1, Fzr1, Mlc1, Kctd21, Zfp526, Edn3,
Tet3, Myo1f, Gna12, Fam13a, PCDHGB3, Lta, Marchf8, Eif5a2, Nucb1, Xkr7, Ppat, S100a11, Irs1, Exd2, Ssr3, Rims4, Ntng2, Orai2, Prr5, Sytl1, Pdzd4, Kcnab3, Dcaf5, Tmem217, Samd10,
Spint3, Arhgap31, Septin11, Mier2, Pcsk7, Tmem108, Gpsm1, Taf8, Npffr2, Ift74, Mb, Setd1b, Rpf1, Mep1a, TRL-AAG2-3, Pmfbp1, Tor2a, B4galt3, Spsb2, Acap3, Jakmip3, Kcnn4, Disp2, Cbarp, Nptxr,
Agfg1, Nfix, Camk2n2, Steap4, Adamts14, Alpi, Kcna1, Ing5, Pcdhga5, Vdr, KLLN, Prkca, Fbxl20, Rab27b, Sall3, Thbd, Shank2, Rnf169, Cnot7, CHURC1-FNTB, Col7a1, Pcdhga8, Hpcal4, Faxc, Msi2,
Phip, Zbtb46, Slc44a1, Wdr47, Csrnp2, Tcof1, Grin2c, Slc25a53, Unc5cl, Pcdhga10, Dbnl, Pag1, Pappa, Edem1, Hand2, Clasp1, Got2, Scube3, Ablim2, Pum2, Gabrg1, Ppp6r3, Map2k3, Emcn, Abhd5, Pgap3,
Cbx2, Iqsec3, Prickle2, Marveld1, Heyl, Zswim4, Foxp4, Csk, Shisa6, ZNF275, Rgs6, Cd28, Gramd1a, Phf21b, Gmeb2, Axl, Tnk2, Etv1, TAZ, Prex1, Tmem132b, Xpr1, Ccnd2, Emilin3, Dpysl5,
Pitpna, Zbtb4, Nsun7, Ltb, Cd5, Fxyd2, Sox6, Zdhhc3, Calml4, Myl9, Rbms3, Slc39a11, Abhd12, Sp3, Setd2, Cisd3, ALPP, Lrrk1, Ttc22, Lefty2, Il6ra, Pttg1ip, Mllt6, Megf6, Hs2st1,
Tox2, Mettl8, Gpx5, Fam219b, Casr, Cela3a, Prr5l, Eif4ebp2, Fbxl19, Ccdc102a, Tmem120b, Frmd4b, Dmrt1, Pisd, Maz, Zfp746, Kpna1, PRR34, Smim15, Sh2b3, Pcdhgb2, Rbmxl1, C5ORF63, Tab1, Prkacb,
Pmepa1, Mpp2, Col8a2, Atp2b4, Ccdc93, Enam, Zfp609, Itprip, Bag3, Per1, Zfp704, Cldn16, Mras, Chmp6, Atg2a, Cacng7, Gpd2, Sowahd, Aqp7, C2ORF71, Mast4, C2ORF70, Shroom3, Lmtk2, Taok2,
Ccdc73, Tfap4, Mical3, Sort1, Slc17a7, Clybl, Adamts7, Bhlhe22, Ece2, Abr, Sorcs2, Itpripl2, Cplx1, Cacna1e, C19ORF48, Sgpl1, Clec4a2, Cxcl5, Mylk2, Unc5d, Zfp385c, Nup58, Acvrl1, Tgfbr1, ZNF282,
Tomm22, Fmnl3, Alx4, Dnai3, Gopc, Arid4a, Mapre3, Supt4a, Ppp1r26, Mark4, Tenm1, Rufy3, Cabp7, Atp11b, Slc35e1, Ldb3, Syn1, Notch1, Ckap4, Lad1, Slc24a2, Jund, Ifitm10, Pagr1a, Myh14,
Ciao2b, Rpl41, Col5a1, Srd5a2, Xrra1, Ruvbl1, Pcdhga6, Chic1, Mia3, Zcchc3, Cyp2s1, Bhmt2, Fbxw11, Os9, KIAA1324L, Ap1g1, Fgd1, Rmnd5a, Lmo1, Sh3rf3, St14, Cpxm2, Ccdc184, Zfp692, Pcdhga9,
Dok3, CYP2F1, Nwd1, Tspan13, Myrip, Masp1, Map7d1, Nipal4, Stx1a, Slc5a6, Thbs3, Bex1, Rbfox2, Rbm33, Pcdhgb4, Ntrk2, Susd5, Grk3, Stum, Fiz1, Efhd1, Nectin4, Cdh2, Foxred2, Triobp,
Erc1, Plag1, C3ORF52, Adgrf3, ZNF831, Ipo9, Sp8, Ttyh3, Gda, Mdga1, Aldh5a1, Pgpep1, Mapkapk2, Plpp5, Numb, Bbx, Tmem182, Ldlrad4, Wnt11, Fen1, Rabep1, Maea, Kifc2, Rab25, Lmod1,
H3c4, Cadm3, Kcnk15, Arl5b, Zbtb42, Gpr153, Fam53c, Dnajc10, Gucy2d, Celsr2, Tgoln2, Cdc14a, Baiap2, Adcyap1r1, Clmn, Best2, Pik3cg, Socs4, Pla2g15, Ears2, Cyth2, Ubl4a, Hnf4a, Plekhm3, Sfxn3,
Abcc5, Rab31, Sp6, Tlk2, Reep6, Plxna1, Shc3, Nmnat2, Tspan14, C11ORF87, Apcdd1, Mef2d, Aldh1a1, Grin2d, Sh3pxd2b, Mtx3, Fam167b, Grin2a, Il11ra1, Net1, Nacc1, Zfp319, Ccdc6, Dlgap2, Slc25a36,
C20ORF203, Mgmt, Kcnc3, C6ORF89, Kcnh1, Kcna7, Nkain4, Bdkrb2, Efna2, Sestd1, Plcd4, Rps19bp1, Itga11, Sptbn1, Efhd2, Igsf9b, Ikzf1, Kdm7a, Hoxb13, Cramp1, Hdac1, Stk35, Edc4, Atp8a2, Ppil6,
Notum, Pcdhga7, Foxj3, Mtor, Kpna6, Tmem169, Sgip1, Ttc28, Gfra1, Ttll1, Hs6st1, Lpar2, Ankrd40, Lhpp, Zwilch, Aldh9a1, Gapvd1, Septin9, Tecpr2, Ncdn, Aida, Plekha6, Kcnma1, Fads1, Fgf17,
Ppp3r2, Trerf1, Rngtt, Kcns2, Acvr1b, Fam169b, Akap1, Egf, Tgfb2, Smg9, Fasn, Mylk4, Afap1, Sla2, Kcnn3, Cluh, Ssr1, Syt11, Galnt2, Cfl2, Adcy1, Fkbp1b, Srr, Dedd2, Arhgap25,
Gorasp1, Gfra2, Nlgn2, Ice2, Uvrag, Amigo1, Plcxd3, Stk40, Usp31, Slc16a12, Fam107a, Ier5l, Trnt1, Add3, Klhl30, Agfg2, Arid3b, Adam17, Abat, Cckbr, Tex22, Fa2h, Spns3, Ubn2, Ccdc70,
Nfatc4, Gfra4, Nfam1, Pcdhgc4, Cchcr1, Insm2, Cdhr1, Lsamp, Krt72, Phf3, C5ORF56, Slc66a1, Cpeb4, Ap1b1, Tgm3, Ctc1, Pip4k2b, Hcn4, Kdsr, Icosl, ZNF3, Fbxo10, Rhbdl1, Zkscan6, Ccdc88b,
Celf2, Cep41, Nit1, Klhl5, Ctla4, Grid1, Prune2, Slc25a14, Capn7, Rspo4, Shpk, Arl10, Agap2, Dtx2, Dennd1c, Acss3, Atxn1l, Hif1an, Rims2, Arl15, Zcchc24, Map3k11, Btbd9, Septin4, Slc2a12,
Mcoln2, Cic, Laptm5, Shisal1, Rab32, Tamalin, Ksr2, Hapln1, Slc9a1, Cacna1c, Elf3, Ints9, Sardh, Dcaf8, Pard3, Plgrkt, Tmem221, Hipk2, Wdcp, Astn2, Vstm2l, Sgsm2, Nfs1, Hnf1b, Nuak1,
Mbd2, Etv3l, Nptx1, Endou, Asap3, Ddx54, Fgf15, Polr3h, POM121C, E2f1, Baz2a, Sar1a, Vasp, Lsm3, Hdgf, Ptch2, Commd3, Samhd1, Ribc1, Slc7a11, Matcap1, Gnal, Itpk1, Cacng2, Ggact,
Ackr2, Lhfpl3, Lbx2, Slc29a4, Dpep3, Lrrc15, Nkd1, Kcnq3, Tbl1x, Crmp1, Nedd8, Pip5kl1, Phf23, Hoxb6, Disc1, Gng3, Zc3h7b, C1ql1
